Set: elongin
Species: Homo sapiens
Database: Harmonizome dataset GeneRIF Biological Term Annotations
Set type: biological term
Association: gene-biological term associations from literature-supported statements describing functions of genes
Measurement: association by literature curation

Genes (15):
ARID1A CISH CUL2 ELOA ELOB ELOC KDR MED8 NOTCH4 PRAME REXO1 SKP1 SOCS2 TOP2A VHL
